GO term: nuclear lumen
Species: Xenopus tropicalis
Database: Gene Ontology annotations
Description: The volume enclosed by the nuclear inner membrane.
Identifier: GO:0031981
Parent terms: is a intracellular organelle lumen; part of nucleus
Child terms with annotated genes: nuclear exosome (RNase complex) (11); nuclear chromosome (103); nucleoplasm (607); nucleolus (305); nuclear matrix (22); nuclear periphery (9)
Aspect: cellular component
Further genes annotated only to more specific terms: 916
Evidence codes: IEA electronic annotation

Genes annotated directly: located in, IEA (27):
znf574, pus1, LOC100490752, mlh1, rev3l, sf3b1, ncapd3, lig3, rev1, znf71, wapl, pold3, trim24, rpa3, pole2, nacc1, paxip1, LOC116406477, satb2, nek2, nacc2, tnpo1, satb1, smc3, cxxc1,
kat8, znf180
